Organism: Homo sapiens
Source: Harmonizome dataset Pathway Commons Protein-Protein Interactions
Set type: interacting protein
Association: protein-protein associations from low-throughput or high-throughput protein-protein interaction data
Measurement: association by data aggregation

Genes (23):
CD19, BTK, LYN, SRMS, FYN, BLK, CBL, ITPR1, PIK3CD, ITPR2, ITPR3, SOS1, SHC1, BLNK, PIK3R1, CBLB, PIK3AP1, PLCG1, SH3KBP1, NCK1, PLCG2, GRB2, DAPP1

Gene set: IGHD
immunoglobulin heavy constant delta.  (NCBI Entrez Gene Database, 3495)
Link: http://www.ncbi.nlm.nih.gov/gene/3495
